Organism: Canis lupus familiaris
Source: Gene Ontology annotations
Aspect: cellular component
Evidence codes: IBA biological aspect of ancestor; IEA electronic annotation

Genes annotated directly (1):
- CD40: part of, IBA; IEA

Genes annotated directly: part of, IEA (4):
BIRC2 RNF31 TRAF2 TRAF5

GO term: CD40 receptor complex
A protein complex that contains at least CD40 (a cell surface receptor of the tumour necrosis factor receptor (TNFR) superfamily), and other signaling molecules.
Identifier: GO:0035631
Parent terms: is a plasma membrane signaling receptor complex
